Organism: Homo sapiens
Source: DSigDB
Evidence: ChEMBL activity

Targets (24):
- CBX1 (chromobox 1): Potency 56234.1 nM
- CSNK1E (casein kinase 1 epsilon)
- CYP1A2 (cytochrome P450 family 1 subfamily A member 2): AC50 15848.9 nM
- CYP2C19 (cytochrome P450 family 2 subfamily C member 19): Potency 794.3 nM
- CYP2C9 (cytochrome P450 family 2 subfamily C member 9): Potency 7943.3 nM
- CYP2D6 (cytochrome P450 family 2 subfamily D member 6 (gene/pseudogene)): AC50 5011.87 nM; Potency 5011.9 nM; Potency 12589.3 nM
- CYP3A4 (cytochrome P450 family 3 subfamily A member 4): AC50 501.19 nM; Potency 1000.0 nM
- EGFR (epidermal growth factor receptor)
- EHMT2 (euchromatic histone lysine methyltransferase 2): Potency 12589.3 nM
- FRK (fyn related Src family tyrosine kinase)
- GAK (cyclin G associated kinase)
- HSD17B10 (hydroxysteroid 17-beta dehydrogenase 10): Potency 31622.8 nM
- MAPK1 (mitogen-activated protein kinase 1): Potency 7943.3 nM
- MAPK10 (mitogen-activated protein kinase 10)
- MAPK11 (mitogen-activated protein kinase 11)
- MAPK12 (mitogen-activated protein kinase 12)
- MAPK14 (mitogen-activated protein kinase 14)
- MAPK8 (mitogen-activated protein kinase 8)
- MAPK9 (mitogen-activated protein kinase 9)
- MPHOSPH8 (M-phase phosphoprotein 8): Potency 31622.8 nM
- PTK6 (protein tyrosine kinase 6)
- RIPK2 (receptor interacting serine/threonine kinase 2)
- STK36 (serine/threonine kinase 36)
- TNIK (TRAF2 and NCK interacting kinase)

Compound: SB 202190
